# PMC6820619-DataSheet 1.xlsx-Table S5-Table S5 List Of The Top 20 Up- And Down-Regulated Genes With The Absolute Fold Changes From GHF5 Vs GP8

Organism: Homo sapiens
Source: Enrichr library Rummagene signatures
Set type: gene sets mined from supplementary tables of open-access papers
Resource: https://rummagene.com/

Labelled up (32):
PKD2L1, PTPN20, SCN4A, EDN2, PGR, NR5A2, RASD1, RPS6KA2, TMEM125, LTBP2, KCNK13, INHBA, ABCB5, GPR68, HGFAC, DCHS2, PLIN1, ADRA1D, STAR, SERPIND1, CARD10, TRIM63, COL22A1, RGCC, FABP1,
CHST4, SLC6A14, P2RY6, SLC35F2, GDF9, CALHM4, APOB

Study: PMC6820619
